# positive regulation of protein tyrosine kinase activity (GO:0061098)

Organism: Drosophila melanogaster
Source: FlyEnrichr library GO Biological Process GeneRIF Predicted zscore
Set type: genes predicted for the term from their co-expression with genes already linked to it

Genes (30):
- Magi (magi)
- PDZ-GEF (PDZ domain-containing guanine nucleotide exchange factor)
- gro (groucho)
- brat (brain tumor)
- east (enhanced adult sensory threshold)
- Wnt5 (Wnt oncogene analog 5)
- Tlk (Tousled-like kinase)
- chif (chiffon)
- Chro (Chromator)
- ADD1 (ADD domain-containing protein 1)
- Taf4 (TBP-associated factor 4)
- Nup153 (Nucleoporin 153kD)
- N (Notch)
- Gug (Grunge)
- enok (enoki mushroom)
- sstn (stepping stone)
- Set8 (SET domain containing 8)
- mnb (minibrain)
- hang (hangover)
- fs(1)h (female sterile (1) homeotic)
- kuz (kuzbanian)
- S (Star)
- CtBP (C-terminal Binding Protein)
- Tollo (tollo)
- pon (partner of numb)
- Ino80 (INO80 complex subunit)
- pzg (putzig)
- H (Hairless)
- chm (chameau)
- jing (jing)
